# phosphatidylserine decarboxylase activity

Organism: Saccharomyces cerevisiae S288C
Source: Gene Ontology annotations
Aspect: molecular function
Evidence codes: EXP inferred from experiment; IBA biological aspect of ancestor; IDA direct assay; IEA electronic annotation; IGI genetic interaction; IMP mutant phenotype; RCA reviewed computational analysis

Catalysis of the reaction: H+ + phosphatidyl-L-serine = CO2 + phosphatidylethanolamine.

Genes annotated directly (2):
- PSD2 (phosphatidylserine decarboxylase 2): enables, IGI with PSD1 PMID:14660568; EXP PMID:7890739; IEA; RCA (part of phospholipid biosynthetic process; occurs in cytosol; has input 3-sn-phosphatidyl-L-serine; has input hydron; has output phosphatidylethanolamine); 1 more
- PSD1 (phosphatidylserine decarboxylase 1): enables, IDA PMID:23124206; IMP PMID:29290583; IMP PMID:34818062; EXP PMID:6427211; 6 more

Identifier: GO:0004609
Parent terms: is a carboxy-lyase activity
